Disease: nuclear type mitochondrial complex I deficiency 26
Species: Caenorhabditis elegans
Database: Alliance of Genome Resources disease annotations
Description: A nuclear type mitochondrial complex I deficiency that has material basis in homozygous or compound heterozygous mutation in the NDUFA9 gene on chromosome 12p13.32.
Identifier: DOID:0112086
Synonyms: MC1DN26
Parent terms: is a autosomal recessive disease; is a nuclear type mitochondrial complex I deficiency
Evidence codes: IEA electronic annotation

Associated genes (1):
- nduf-9 (NADH dehydrogenase): implicated via orthology, IEA based on NDUFA9 (Hsa)
